GO term: 3 iron, 4 sulfur cluster binding
Species: Xenopus tropicalis
Database: Gene Ontology annotations
Description: Binding to a 3 iron, 4 sulfur (3Fe-4S) cluster; this cluster consists of three iron atoms, with the inorganic sulfur atoms found between the irons and acting as bridging ligands. It is essentially a 4Fe-4S cluster with one iron missing.
Identifier: GO:0051538
Synonyms: 3 Fe 4 S cluster binding; 3 iron, 4 sulphur cluster binding; 3Fe-4S cluster binding; iron-sulfur cluster 3Fe-4S binding; iron-sulphur cluster 3Fe-4S binding; triiron tetrasulfide cluster binding
Parent terms: is a iron-sulfur cluster binding
Aspect: molecular function
Evidence codes: IBA biological aspect of ancestor; ISS sequence or structural similarity

Genes annotated directly (2):
- aco1 (aconitase 1): enables, IBA
- sdhb (succinate dehydrogenase complex subunit B, iron sulfur (Ip)): enables, ISS
